Organism: Homo sapiens
Source: Alliance of Genome Resources disease annotations
Evidence codes: IAGP association of genotype and phenotype; IEA electronic annotation; IEP expression pattern

Associated genes (8):
- PINK1 (PTEN induced kinase 1): implicated via orthology, IEA based on Pink1 (Dme)
- SLCO1B3 (solute carrier organic anion transporter family member 1B3): marker, IEP PMID:21625523
- BOK (BCL2 family apoptosis regulator BOK): implicated via orthology, IEA based on Debcl (Dme)
- TP63 (tumor protein p63): implicated via orthology, IEA based on p53 (Dme)
- CASP2 (caspase 2): implicated via orthology, IEA based on Dronc (Dme)
- TP73 (tumor protein p73): implicated via orthology, IEA based on p53 (Dme)
- TP53 (tumor protein p53): implicated via orthology, IEA based on p53 (Dme)
- GSTP1 (glutathione S-transferase pi 1): implicated, IAGP PMID:9111193

Further genes annotated to more specific terms (2):
DNAAF1, MYD88

Disease: testicular cancer
A male reproductive system cancer that is located in the testicles.
Identifier: DOID:2998
Synonyms: cancer of testis; cancer of the testes; childhood neoplasm of the testis; malignant tumor of testis; pediatric testicular neoplasm; testicular cancers
Parent terms: is a endocrine gland cancer; is a male reproductive organ cancer; is a Testicular Neoplasms
Child terms with annotated genes: testicular lymphoma (1); testicular germ cell cancer (1)
